# GO0008022 protein c terminus binding

Organism: Mus musculus
Source: miEAA, miRWalk GO mature

microRNAs (48):
mmu-let-7b-5p, mmu-miR-101a-3p, mmu-miR-101b-3p, mmu-miR-106b-5p, mmu-miR-124-3p, mmu-miR-125b-5p, mmu-miR-130a-3p, mmu-miR-136-5p, mmu-miR-140-5p, mmu-miR-141-3p, mmu-miR-149-5p, mmu-miR-155-5p, mmu-miR-15a-5p, mmu-miR-16-5p, mmu-miR-17-5p, mmu-miR-181a-5p, mmu-miR-190a-5p, mmu-miR-195a-5p, mmu-miR-199a-5p, mmu-miR-19a-3p, mmu-miR-19b-3p, mmu-miR-200a-3p, mmu-miR-200b-3p, mmu-miR-200c-3p, mmu-miR-20a-5p,
mmu-miR-21a-5p, mmu-miR-223-3p, mmu-miR-24-3p, mmu-miR-26a-5p, mmu-miR-297a-5p, mmu-mir-29a, mmu-miR-301a-3p, mmu-miR-301b-3p, mmu-miR-30e-5p, mmu-miR-324-3p, mmu-miR-340-5p, mmu-miR-34a-5p, mmu-miR-34b-5p, mmu-miR-362-5p, mmu-miR-375-3p, mmu-miR-425-5p, mmu-miR-449a-5p, mmu-miR-451a, mmu-miR-541-5p, mmu-miR-758-3p, mmu-miR-7b-5p, mmu-miR-9-5p, mmu-miR-93-5p
